Disease: congenital fibrosis of the extraocular muscles 1
Species: Danio rerio
Database: Alliance of Genome Resources disease annotations
Description: A congenital fibrosis of the extraocular muscles that is characterized by bilateral blepharoptosis and ophthalmoplegia with the eyes fixed in an infraducted position about 20 to 30 degrees below the horizontal midline and that has material basis in heterozygous mutation in the KIF21A gene on chromosome 12q12.
Identifier: DOID:0081015
Synonyms: CFEOM1; congenital fibrosis of extraocular muscles 1; CONGENITAL FIBROSIS OF EXTRAOCULAR MUSCLES TYPE 1; FEOM1; KIF21A-RELATED CONDITION; KIF21A-RELATED DISORDERS
Parent terms: is a autosomal dominant disease; is a congenital fibrosis of the extraocular muscles; is a Hereditary Eye Diseases
Evidence codes: IEA electronic annotation

Associated genes (1):
- kif21a (kinesin family member 21A): implicated via orthology, IEA based on KIF21A (Hsa)
